Gene set: PMC3060339-emmm0003-0089-SD1.pdf-51-AKT2 AKT2
Species: Homo sapiens
Database: Enrichr library Rummagene kinases
Study: PMC3060339
Set type: gene sets mined from supplementary tables of open-access papers
Resource: https://rummagene.com/

Genes (92):
AKT3, ATM, BCL2, BCL2L1, BCL2L11, BCL6, BCR, BLNK, CCL18, CCL3, CCL3L1, CCL3L3, CCND1, CD14, CD19, CD247, CD38, CD40, CD80, CDK1, CDK19, CDK6, CDK7, CDK8, CHURC1-FNTB,
CSF2RB, CXCR4, DNM1L, DPP4, ETV6, F3, FAS, FLT3, FNTB, FOXO3, FYN, GHR, GSK3B, HDAC1, HDAC3, HMGCR, IFNAR2, IFNG, IL15, IL1B, IL2RA, IL2RB, IRF4, ITGA4, ITGB2,
JAK2, KIT, KRAS, LCK, LMO1, LMO2, MS4A1, MSH2, MSH6, NOTCH1, OLIG2, PBX1, PDGFRA, PDGFRB, PLCG2, PML, POLE, PPAT, PPP3CB, PRKCB, PTEN, PTPN11, RARA, RB1, REL,
RRM2, RUNX1, SLC19A1, SOCS1, SRC, SYK, TCF3, TOP1, TOP2B, TP53, TUBA1A, TUBA1C, TUBA3C, TUBA3D, TUBA4A, TUBB1, TUBB4B
